Organism: Homo sapiens
Source: MSigDB C2, Enrichment Map gene sets

Genes (10):
- PECAM1 (platelet and endothelial cell adhesion molecule 1)
- CXCL8 (C-X-C motif chemokine ligand 8)
- MADCAM1 (mucosal vascular addressin cell adhesion molecule 1)
- ICAM2 (intercellular adhesion molecule 2)
- ITGB1 (integrin subunit beta 1)
- CD34 (CD34 molecule)
- SELL (selectin L)
- VCAM1 (vascular cell adhesion molecule 1)
- ITGA4 (integrin subunit alpha 4)
- IL1A (interleukin 1 alpha)

Pathway: BIOCARTA_LYM_PATHWAY
